Organism: Xenopus tropicalis
Source: Alliance of Genome Resources disease annotations
Evidence codes: IEA electronic annotation

Associated genes (1):
- tmc1 (transmembrane channel like 1): implicated via orthology, IEA based on TMC1 (Hsa), Tmc1 (Mmu)

Disease: autosomal dominant nonsyndromic deafness 36
An autosomal dominant nonsyndromic deafness that is characterized by postlingual onset with flat or gently downsloping audioprofiles and has material basis in mutation in the TMC1 gene on chromosome 9q21.
Identifier: DOID:0110563
Synonyms: autosomal dominant deafness 36; autosomal dominant nonsyndromic hearing loss 36; DFNA36
Parent terms: is a autosomal dominant nonsyndromic deafness
